# ventricular septum development

Organism: Mus musculus
Source: Gene Ontology annotations
Aspect: biological process
Evidence codes: IEA electronic annotation; IGI genetic interaction; IMP mutant phenotype; ISO sequence orthology

The progression of the ventricular septum over time from its formation to the mature structure.

Genes annotated directly (41):
- Tbx5 (T-box 5): involved in, IMP PMID:19727199
- Wnt11 (WNT family member 11): involved in, IGI with Wnt5a PMID:22569553
- Sall4 (spalt like transcription factor 4): acts upstream of or within, IGI with Sall1 PMID:16790473; IMP PMID:16790473
- Cited2 (Cbp/p300-interacting transactivator, with Glu/Asp-rich carboxy-terminal domain, 2): acts upstream of or within, IMP (results in development of embryo) PMID:12149478; IMP PMID:15750185
- Prdm1 (PR domain containing 1, with ZNF domain): acts upstream of or within, IMP PMID:25807483
- Nprl3 (nitrogen permease regulator-like 3): acts upstream of or within, IMP (results in development of interventricular septum) PMID:22538705
- Hectd1 (HECT domain E3 ubiquitin protein ligase 1): acts upstream of or within, IMP PMID:25807483
- Xirp2 (xin actin-binding repeat containing 2): acts upstream of or within, IMP PMID:20360251
- Mdm4 (MDM4 regulator of p53): acts upstream of or within, IGI with Mdm2 PMID:22821713 | involved in, IEA
- Cntrl (centriolin): acts upstream of or within, IMP PMID:25807483
- Frs2 (fibroblast growth factor receptor substrate 2): acts upstream of or within, IMP (results in development of interventricular septum) PMID:17868091
- Wnt5a (WNT family member 5A): involved in, IGI with Wnt11 PMID:22569553
- Gja5 (gap junction protein, alpha 5): involved in, IEA; ISO
- Hes1 (hes family bHLH transcription factor 1): involved in, IMP PMID:20122914
- Dctn5 (dynactin 5): acts upstream of or within, IMP PMID:25807483
- Gata4 (GATA binding protein 4): involved in, IMP PMID:17643447
- Gata3 (GATA binding protein 3): involved in, IMP PMID:18955134
- Smarca4 (SWI/SNF related, matrix associated, actin dependent regulator of chromatin, subfamily a, member 4): acts upstream of or within, IMP PMID:25807483
- Mdm2 (MDM2 proto-oncogene): acts upstream of or within, IGI with Mdm4 PMID:22821713 | involved in, IEA
- Ap2b1 (adaptor-related protein complex 2, beta 1 subunit): acts upstream of or within, IMP PMID:25807483
- Dnm2 (dynamin 2): acts upstream of or within, IMP PMID:25807483
- Matr3 (matrin 3): acts upstream of or within, IMP PMID:25574029
- Ccn1 (cellular communication network factor 1): acts upstream of or within, IMP (results in development of interventricular septum) PMID:17023674
- Luzp1 (leucine zipper protein 1): acts upstream of or within, IMP (results in development of interventricular septum) PMID:18801334
- Pax8 (paired box 8): involved in, IMP PMID:22453009
- Cplane1 (ciliogenesis and planar polarity effector 1): acts upstream of or within, IMP (occurs in heart ventricle) PMID:25877302
- Smad6 (SMAD family member 6): acts upstream of or within, IMP PMID:25807483
- Pde2a (phosphodiesterase 2A, cGMP-stimulated): acts upstream of or within, IMP PMID:25807483
- Trip11 (thyroid hormone receptor interactor 11): acts upstream of or within, IMP (results in development of brain) PMID:19112494
- Ptk7 (PTK7 protein tyrosine kinase 7): acts upstream of or within, IMP PMID:25807483
- Cxcr4 (C-X-C motif chemokine receptor 4): acts upstream of or within, IMP PMID:25807483
- Stra6 (stimulated by retinoic acid gene 6): involved in, ISO
- Lrp2 (low density lipoprotein receptor-related protein 2): acts upstream of or within, IMP PMID:25807483
- Hoxa13 (homeobox A13): acts upstream of or within, IMP PMID:18483557
- Ltbp1 (latent transforming growth factor beta binding protein 1): acts upstream of or within, IMP PMID:25807483
- Sufu (SUFU negative regulator of hedgehog signaling): acts upstream of or within, IMP PMID:25807483
- Dand5 (DAN domain family member 5, BMP antagonist): involved in, IMP PMID:15466485
- Heg1 (heart development protein with EGF-like domains 1): acts upstream of or within, IMP (results in development of interventricular septum) PMID:19151727
- Robo1 (roundabout guidance receptor 1): acts upstream of or within, IMP PMID:25807483
- Sall1 (spalt like transcription factor 1): acts upstream of or within, IGI with Sall4 (results in development of interventricular septum) PMID:16790473 | involved in, IMP PMID:18470945
- Lmo4 (LIM domain only 4): acts upstream of or within, IMP (results in development of embryo) PMID:20549734

Further genes annotated to more specific terms (47):
Fgfrl1, Mir20a, Heyl, Fzd2, Tgfbr1, Bmp4, Sox11, Adamts19, Fzd1, Zfpm2, Nog, Bmpr1a, Smad4, Mir18, Tgfb2, Nsd2, Vangl2, Sox4, Tgfbr3, Nos3, Egln1, Rbpj, Aplnr, Tgfbr2, Fgfr2,
Prox1, Pitx2, Slit2, Slit3, Hey2, Acvr1, Smad7, Tbx3, Rbm15, Id2, Nkx2-5, Mir19b-1, Bmpr2, Mir92-1, Sav1, Mir17, Notch1, Zfpm1, Hey1, Nfatc1, Robo2, Mir19a

Identifier: GO:0003281
Synonyms: interventricular septum development
Parent terms: is a cardiac septum development; part of cardiac ventricle development
Child terms with annotated genes: ventricular septum morphogenesis (52)
